Organism: Xenopus tropicalis
Source: Gene Ontology annotations
Aspect: molecular function
Evidence codes: IBA biological aspect of ancestor; IEA electronic annotation

Genes annotated directly (2):
- mgat2l: enables, IEA; IBA
- mgat2 (mannosyl (alpha-1,6-)-glycoprotein beta-1,2-N-acetylglucosaminyltransferase): enables, IEA; IBA

GO term: alpha-1,6-mannosylglycoprotein 2-beta-N-acetylglucosaminyltransferase activity
Catalysis of the reaction: UDP-N-acetyl-D-glucosamine + alpha-D-mannosyl-1,6-(N-acetyl-beta-D-glucosaminyl-1,2-alpha-D-mannosyl-1,3)-beta-D-mannosyl-R = UDP + N-acetyl-beta-D-glucosaminyl-1,2-alpha-D-mannosyl-1,6-(N-acetyl-beta-D-glucosaminyl-1,2-alpha-D-mannosyl-1,3)-beta-D-mannosyl-R.
Identifier: GO:0008455
Synonyms: alpha-1,6-mannosylglycoprotein beta-1,2-N-acetylglucosaminyltransferase activity
Parent terms: is a acetylglucosaminyltransferase activity; is a catalytic activity, acting on a glycoprotein
